microRNA set: B3galt1
Species: Mus musculus
Database: miEAA, miRTarBase mature

microRNAs (4):
mmu-miR-223-3p, mmu-miR-9-5p, mmu-miR-686, mmu-miR-129-5p
